# CITROPTEN

Organism: Homo sapiens
Source: Probes & Drugs

Targets (6):
- ALDH1A1 (aldehyde dehydrogenase 1 family member A1): biochemical pActivity 4.55
- GLA (galactosidase alpha): biochemical pActivity 4.85
- HPGD (15-hydroxyprostaglandin dehydrogenase): biochemical pActivity 4.8
- CYP3A4 (cytochrome P450 family 3 subfamily A member 4): biochemical pActivity 4.5
- KDM4E (lysine demethylase 4E): biochemical pActivity 5.5
- HSD17B10 (hydroxysteroid 17-beta dehydrogenase 10): biochemical pActivity 4.6
